Human immunodeficiency virus 1 capsid (gene: gag)
Homo sapiens, Enrichr library Virus-Host PPI P-HIPSTer 2020

Set type: human proteins that interact, or are predicted to interact, with a virus or viral protein
Resource: http://phipster.org/

Genes (42):
- APP (amyloid beta precursor protein)
- ARHGEF4 (Rho guanine nucleotide exchange factor 4)
- BAG3 (BAG cochaperone 3)
- CHRFAM7A (CHRNA7 (exons 5-10) and FAM7A (exons A-E) fusion)
- CPSF6 (cleavage and polyadenylation specific factor 6)
- EP300 (EP300 lysine acetyltransferase)
- ERVK-10 (endogenous retrovirus group K member 10)
- ERVK-19 (endogenous retrovirus group K member 19, envelope)
- ERVK-21 (endogenous retrovirus group K member 21, envelope)
- ERVK-24 (endogenous retrovirus group K member 24)
- ERVK-6 (endogenous retrovirus group K member 6, envelope)
- ERVK-7 (endogenous retrovirus group K member 7)
- ERVK-8 (endogenous retrovirus group K member 8, envelope)
- ERVK-9 (endogenous retrovirus group K member 9)
- GRB2 (growth factor receptor bound protein 2)
- HERVK_113
- NKTR (natural killer cell triggering receptor)
- NPM1 (nucleophosmin 1)
- PDCD6IP (programmed cell death 6 interacting protein)
- PPIA (peptidylprolyl isomerase A)
- PPIAL4A (peptidylprolyl isomerase A like 4A)
- PPIAL4D (peptidylprolyl isomerase A like 4D)
- PPIB (peptidylprolyl isomerase B)
- PPIC (peptidylprolyl isomerase C)
- PPID (peptidylprolyl isomerase D)
- PPIE (peptidylprolyl isomerase E)
- PPIF (peptidylprolyl isomerase F)
- PPIG (peptidylprolyl isomerase G)
- PPIH (peptidylprolyl isomerase H)
- PPIL6 (peptidylprolyl isomerase like 6)
- PSIP1 (PC4 and SRSF1 interacting protein 1)
- RANBP2 (RAN binding protein 2)
- SRC (SRC proto-oncogene, non-receptor tyrosine kinase)
- STAT3 (signal transducer and activator of transcription 3)
- SUMO1 (small ubiquitin like modifier 1)
- SYNCRIP (synaptotagmin binding cytoplasmic RNA interacting protein)
- YWHAB (tyrosine 3-monooxygenase/tryptophan 5-monooxygenase activation protein beta)
- YWHAE (tyrosine 3-monooxygenase/tryptophan 5-monooxygenase activation protein epsilon)
- YWHAG (tyrosine 3-monooxygenase/tryptophan 5-monooxygenase activation protein gamma)
- YWHAH (tyrosine 3-monooxygenase/tryptophan 5-monooxygenase activation protein eta)
- YWHAQ (tyrosine 3-monooxygenase/tryptophan 5-monooxygenase activation protein theta)
- YWHAZ (tyrosine 3-monooxygenase/tryptophan 5-monooxygenase activation protein zeta)
